Organism: Xenopus tropicalis
Source: Alliance of Genome Resources disease annotations
Evidence codes: IEA electronic annotation

Associated genes (1):
- megf8 (multiple EGF-like-domains 8): implicated via orthology, IEA based on MEGF8 (Hsa)

Disease: Carpenter syndrome 2
A Carpenter syndrome characterized by multisuture craniosynostosis and polysyndactyly of the hands and feet, in association with abnormal left-right patterning and other features, most commonly obesity, umbilical hernia, cryptorchidism, and congenital heart disease that has material basis in homozygous or compound heterozygous mutation in the MEGF8 gene on chromosome 19q13.
Identifier: DOID:0061099
Synonyms: CRPT2; MEGF8-RELATED CARPENTER SYNDROME
Parent terms: is a autosomal recessive disease; is a Carpenter syndrome
